# cholesterol metabolic process

Organism: Homo sapiens
Source: Harmonizome dataset GO Biological Process Annotations 2015
Set type: biological process

The chemical reactions and pathways involving cholesterol, cholest-5-en-3 beta-ol, the principal sterol of vertebrates and the precursor of many steroids, including bile acids and steroid hormones. It is a component of the plasma membrane lipid bilayer and of plasma lipoproteins and can be found in all animal tissues. (Gene Ontology, GO_0008203)

Genes (106):
ABCA1, ABCG1, ACAA2, AKR1D1, ANGPTL3, APLP2, APOA1, APOA2, APOA5, APOB, APOBR, APOC1, APOC3, APOE, APOF, APOL1, APOL2, APP, CAT, CEBPA, CELA3A, CELA3B, CETP, CFTR, CH25H,
CLN6, CLN8, CNBP, CUBN, CYB5R3, CYP11A1, CYP27A1, CYP39A1, CYP46A1, CYP51A1, CYP7A1, CYP7B1, DHCR24, DHCR7, EBP, FDFT1, FDPS, FDX1, FDXR, FECH, FGL1, G6PD, GGPS1, HDLBP, HMGCR,
HMGCS1, HMGCS2, HSD17B7, IDI1, IDI2, IL4, INSIG1, INSIG2, LBR, LCAT, LDLR, LDLRAP1, LEP, LEPR, LIPC, LIPE, LRP1, LRP5, LSS, MBTPS1, MBTPS2, MSMO1, MT3, MVD, MVK,
NPC1, NPC1L1, NPC2, NR0B2, NSDHL, OSBPL1A, OSBPL5, PCSK9, PCTP, PMVK, PPARD, PRKAA1, PRKAA2, RXRA, SC5D, SCAP, SCARB1, SCARF1, SNX17, SOAT1, SOAT2, SORL1, SQLE, SREBF1, SREBF2,
STAR, STARD3, TM7SF2, TNFSF4, TRERF1, VLDLR

Link: http://amigo.geneontology.org/amigo/term/GO:0008203
